Relations of Homo sapiens MMGT1 in curated interaction databases, through Pathway Commons

MMGT1 interacts with ABCC2 (BioGRID) [PMID 22939629]; ACAD9 (BioGRID) [PMID 27342126]; ACBD5 (IntAct/BioGRID) [PMID 26496610, 27342126]; ADAR (IntAct/BioGRID) [PMID 26496610]; ADGRE2 (IntAct/BioGRID) [PMID 32296183]; AGL (BioGRID) [PMID 27342126]; AGR3 (IntAct/BioGRID) [PMID 32296183]; AHNAK (BioGRID) [PMID 27342126]; AHNAK2 (BioGRID) [PMID 27342126]; ALPP (BioGRID) [PMID 27342126]; ANKRD46 (IntAct/BioGRID) [PMID 32296183]; ANLN (IntAct/BioGRID) [PMID 26496610]; ANP32A (BioGRID) [PMID 27342126]; ANXA1 (BioGRID) [PMID 27342126]; ANXA2 (BioGRID) [PMID 27342126]; ANXA3 (BioGRID) [PMID 27342126]; ANXA5 (BioGRID) [PMID 27342126]; APP (BioGRID) [PMID 21832049]; ASS1 (BioGRID) [PMID 27342126]; ATG2A (IntAct) [PMID 31412244]; ATP2A1 (BioGRID) [PMID 34079125]; ATP2A2 (BioGRID) [PMID 35271311]; ATP2C1 (BioGRID) [PMID 27342126]; ATP5F1B (BioGRID) [PMID 27342126]; ATP6AP1 (BioGRID) [PMID 27342126].
MMGT1 interacts with ATP6AP2 (BioGRID) [PMID 27342126]; ATP6V0A1 (BioGRID) [PMID 27342126]; ATP6V0A2 (BioGRID) [PMID 27342126]; ATP6V0D1 (BioGRID) [PMID 27342126]; B3GAT1 (BioGRID) [PMID 34079125]; BASP1 (BioGRID) [PMID 27342126]; BCAP31 (BioGRID) [PMID 27342126, 34079125]; BRD4 (IntAct/BioGRID) [PMID 26496610]; BRWD1 (IntAct/BioGRID) [PMID 26496610]; C4orf3 (IntAct/BioGRID) [PMID 32296183]; C5 (IntAct/BioGRID) [PMID 32296183]; C5orf24 (IntAct/BioGRID) [PMID 26496610]; C8A (IntAct/BioGRID) [PMID 32296183]; CA9 (BioGRID) [PMID 28692057]; CALR (BioGRID) [PMID 27342126]; CANX (IntAct/BioGRID) [PMID 27342126, 29568061, 35271311]; CAV1 (IntAct/BioGRID) [PMID 26496610, 27342126]; CAVIN1 (IntAct/BioGRID) [PMID 26496610]; CAVIN3 (IntAct/BioGRID) [PMID 26496610]; CCAR1 (IntAct/BioGRID) [PMID 26496610]; CCDC124 (IntAct/BioGRID) [PMID 26496610]; CCDC47 (BioGRID) [PMID 27342126, 35271311]; CCDC6 (BioGRID) [PMID 35384245]; CD109 (BioGRID) [PMID 27342126]; CDC42 (BioGRID) [PMID 31871319].
MMGT1 interacts with CDK11B (BioGRID) [PMID 27342126]; CFTR (IntAct) [PMID 36012204]; CHCHD2 (BioGRID) [PMID 27342126]; CHCHD3 (IntAct/BioGRID) [PMID 26496610]; CHCHD6 (IntAct/BioGRID) [PMID 26496610]; CKAP4 (IntAct/BioGRID) [PMID 26496610, 27342126, 34079125]; CLEC16A (BioGRID) [PMID 36538041]; CLEC4D (BioGRID) [PMID 34709727]; CLEC4E (BioGRID) [PMID 34709727]; CLN6 (IntAct) [PMID 30177828]; COASY (BioGRID) [PMID 27342126]; CORO1C (BioGRID) [PMID 22939629]; CORO7 (IntAct/BioGRID) [PMID 26496610]; COX4I1 (IntAct/BioGRID) [PMID 26496610, 27342126]; COX5B (BioGRID) [PMID 27342126]; CPSF3 (BioGRID) [PMID 27342126]; CT45A1 (BioGRID) [PMID 26496610]; CT45A2 (IntAct) [PMID 26496610]; CXCR6 (BioGRID) [PMID 26496610]; CYB5B (BioGRID) [PMID 27342126]; CYB5R3 (BioGRID) [PMID 31536960]; CYC1 (BioGRID) [PMID 27342126]; DEFB127 (IntAct/BioGRID) [PMID 32296183]; DEK (IntAct/BioGRID) [PMID 26496610]; DERL1 (IntAct/BioGRID) [PMID 26496610, 34079125].
MMGT1 interacts with DHFR2 (BioGRID) [PMID 34079125]; DHX15 (BioGRID) [PMID 22939629]; DLAT (BioGRID) [PMID 22939629]; DMAP1 (IntAct/BioGRID) [PMID 26496610]; DNAJC1 (BioGRID) [PMID 33957083]; DNAJC25 (BioGRID) [PMID 33957083]; DNAJC8 (IntAct/BioGRID) [PMID 26496610]; EFTUD2 (BioGRID) [PMID 28515276]; EGLN3 (BioGRID) [PMID 26972000]; ELAVL1 (BioGRID) [PMID 19322201]; ELOVL5 (BioGRID) [PMID 34079125]; EMC1 (IntAct/BioGRID) [PMID 22119785, 26496610, 27342126, 32439656, 33961781, 35271311]; EMC10 (IntAct/BioGRID) [PMID 22119785, 26496610, 27342126, 32439656, 33961781]; EMC2 (IntAct/BioGRID) [PMID 22119785, 26186194, 26496610, 27342126, 28514442, 32439656 and 2 more]; EMC3 (IntAct/BioGRID) [PMID 22119785, 26496610, 27342126, 28514442, 32439656, 33961781 and 1 more]; EMC4 (IntAct/BioGRID) [PMID 22119785, 26496610, 27342126, 32439656, 33961781, 35271311]; EMC6 (IntAct/BioGRID) [PMID 22119785, 27342126, 32296183, 32439656, 33961781]; EMC7 (IntAct/BioGRID) [PMID 22119785, 26496610, 27342126, 28514442, 32439656, 33961781 and 1 more]; EMC8 (IntAct/BioGRID) [PMID 22119785, 26496610, 27342126, 32439656, 33961781, 35271311]; EMC9 (IntAct/BioGRID) [PMID 22119785, 28514442, 32439656, 33961781]; EMD (IntAct/BioGRID) [PMID 32296183, 34079125]; ENO1 (BioGRID) [PMID 27342126]; ENO3 (BioGRID) [PMID 27342126]; ERGIC1 (BioGRID) [PMID 34079125]; ERGIC2 (BioGRID) [PMID 34079125].
MMGT1 interacts with ERLIN1 (BioGRID) [PMID 27342126]; ERLIN2 (BioGRID) [PMID 27342126]; ERMP1 (BioGRID) [PMID 27342126]; ESR2 (BioGRID) [PMID 29509190]; EXTL2 (BioGRID) [PMID 27342126]; FAF2 (BioGRID) [PMID 27342126]; FAM241A (BioGRID) [PMID 35271311]; FASN (BioGRID) [PMID 27342126]; FIS1 (IntAct/BioGRID) [PMID 32296183]; FKBP10 (BioGRID) [PMID 27342126]; FKBP8 (BioGRID) [PMID 32877691]; FLOT1 (IntAct/BioGRID) [PMID 26496610, 27342126]; FLOT2 (IntAct/BioGRID) [PMID 22939629, 26496610, 27342126]; FOLR1 (BioGRID) [PMID 27342126]; FXYD6 (IntAct/BioGRID) [PMID 32296183]; GALNT2 (IntAct/BioGRID) [PMID 26496610, 27342126]; GANAB (BioGRID) [PMID 27342126]; GAPDH (BioGRID) [PMID 27342126]; GCSH (BioGRID) [PMID 35271311]; GDI2 (BioGRID) [PMID 27342126]; GFPT1 (BioGRID) [PMID 27342126]; GJD3 (BioGRID) [PMID 34079125]; GNAI1 (BioGRID) [PMID 27342126]; GNAI2 (BioGRID) [PMID 27342126]; GNAI3 (BioGRID) [PMID 27342126].
MMGT1 interacts with GNAO1 (BioGRID) [PMID 27342126]; GOLIM4 (IntAct/BioGRID) [PMID 26496610]; GOLM1 (IntAct/BioGRID) [PMID 26496610]; GOLT1B (IntAct/BioGRID) [PMID 26496610]; GOSR2 (IntAct/BioGRID) [PMID 27342126, 32296183]; GPR25 (IntAct/BioGRID) [PMID 32296183]; GPRC5B (BioGRID) [PMID 33961781]; GRM2 (IntAct/BioGRID) [PMID 32296183]; GYS1 (BioGRID) [PMID 27342126]; HADHB (BioGRID) [PMID 31536960]; HDGFL2 (IntAct/BioGRID) [PMID 26496610]; HLA-A (BioGRID) [PMID 27342126]; HLA-C (BioGRID) [PMID 27342126]; HLA-DRB1 (BioGRID) [PMID 33961781]; HLA-DRB5 (BioGRID) [PMID 33961781]; HNRNPA2B1 (IntAct/BioGRID) [PMID 26496610]; HPD (BioGRID) [PMID 27342126]; HRAS (IntAct) [PMID 30194290]; HSD17B11 (BioGRID) [PMID 34079125]; HSD3B7 (BioGRID) [PMID 34079125]; HSPA4 (BioGRID) [PMID 27342126]; HSPH1 (BioGRID) [PMID 27342126]; IMMT (IntAct/BioGRID) [PMID 26496610]; IMPDH1 (IntAct/BioGRID) [PMID 26496610]; IMPDH2 (IntAct/BioGRID) [PMID 26496610, 27342126].
MMGT1 interacts with INSIG2 (IntAct/BioGRID) [PMID 32296183]; INSRR (BioGRID) [PMID 33961781]; IST1 (BioGRID) [PMID 27342126]; ITFG1 (BioGRID) [PMID 25437307]; ITGAM (IntAct/BioGRID) [PMID 32296183]; KCNK3 (IntAct) [PMID 36012204]; KIAA1143 (IntAct/BioGRID) [PMID 26496610]; KIDINS220 (BioGRID) [PMID 27342126]; KIF1C (IntAct/BioGRID) [PMID 26496610]; KRAS (IntAct/BioGRID) [PMID 27342126, 30194290]; KTN1 (IntAct/BioGRID) [PMID 26496610]; LAP3 (BioGRID) [PMID 35271311]; LARS1 (BioGRID) [PMID 27342126]; LBR (BioGRID) [PMID 35271311]; LIG3 (IntAct/BioGRID) [PMID 26496610]; LMNA (BioGRID) [PMID 32344865, 34079125]; LNPEP (IntAct/BioGRID) [PMID 32296183]; LPAR1 (BioGRID) [PMID 33961781]; LRRC59 (BioGRID) [PMID 34079125]; MARCKS (BioGRID) [PMID 34079125]; MBOAT7 (BioGRID) [PMID 27342126]; MCAT (BioGRID) [PMID 26496610]; MDH1 (BioGRID) [PMID 27342126]; MDH2 (BioGRID) [PMID 27342126]; MED24 (IntAct/BioGRID) [PMID 26496610].
MMGT1 interacts with MELTF (BioGRID) [PMID 27342126]; MFAP1 (IntAct/BioGRID) [PMID 26496610]; MFF (IntAct/BioGRID) [PMID 32296183]; MFSD3 (IntAct/BioGRID) [PMID 32296183]; MFSD5 (IntAct/BioGRID) [PMID 32296183]; MGST1 (BioGRID) [PMID 27342126]; MKI67 (BioGRID) [PMID 35271311]; MLEC (BioGRID) [PMID 27342126]; MME (BioGRID) [PMID 27342126]; MPV17 (BioGRID) [PMID 22939629]; MRPL1 (BioGRID) [PMID 22939629]; MRPS24 (BioGRID) [PMID 27342126]; MRPS30 (BioGRID) [PMID 27342126]; MS4A13 (IntAct/BioGRID) [PMID 32296183]; MSLN (BioGRID) [PMID 27342126]; MT-CO2 (IntAct) [PMID 26496610]; MTX2 (BioGRID) [PMID 22939629]; MYL6 (BioGRID) [PMID 27342126]; MYL6B (BioGRID) [PMID 27342126]; MYOF (BioGRID) [PMID 27342126]; NADSYN1 (BioGRID) [PMID 33961781]; NAPRT (BioGRID) [PMID 27342126]; NCLN (BioGRID) [PMID 35271311]; NDUFA12 (IntAct/BioGRID) [PMID 22939629, 26496610]; NDUFA2 (IntAct/BioGRID) [PMID 26496610].
MMGT1 interacts with NDUFA3 (IntAct/BioGRID) [PMID 32296183, 35271311]; NDUFA7 (IntAct/BioGRID) [PMID 26496610]; NDUFB7 (IntAct/BioGRID) [PMID 26496610]; NDUFB8 (BioGRID) [PMID 22939629]; NDUFS1 (IntAct/BioGRID) [PMID 26496610, 27342126]; NDUFS6 (IntAct/BioGRID) [PMID 26496610]; NDUFV2 (IntAct/BioGRID) [PMID 26496610]; NEMF (IntAct/BioGRID) [PMID 26496610]; NHSL3 (IntAct/BioGRID) [PMID 26496610]; NINJ2 (IntAct/BioGRID) [PMID 32296183]; NOP53 (IntAct/BioGRID) [PMID 26496610]; NOP56 (BioGRID) [PMID 27342126]; NRAS (IntAct/BioGRID) [PMID 27342126, 30194290]; NSRP1 (IntAct/BioGRID) [PMID 26496610]; OCIAD2 (BioGRID) [PMID 22939629]; OPA1 (BioGRID) [PMID 27342126]; ORMDL2 (IntAct/BioGRID) [PMID 32296183]; OSBPL3 (IntAct/BioGRID) [PMID 26496610]; OTULINL (BioGRID) [PMID 31056421]; PAF1 (BioGRID) [PMID 27342126]; PANX1 (BioGRID) [PMID 34079125]; PARD3 (IntAct/BioGRID) [PMID 26496610]; PCDHB3 (BioGRID) [PMID 33961781]; PCM1 (BioGRID) [PMID 35384245]; PCNP (IntAct/BioGRID) [PMID 26496610].
MMGT1 interacts with PDHA1 (IntAct/BioGRID) [PMID 29128334]; PDLIM1 (BioGRID) [PMID 27342126]; PEX16 (IntAct/BioGRID) [PMID 32296183]; PFAS (BioGRID) [PMID 27342126]; PFKM (BioGRID) [PMID 27342126]; PGAM5 (BioGRID) [PMID 31536960]; PHB1 (IntAct/BioGRID) [PMID 26496610, 27342126]; PHB2 (IntAct/BioGRID) [PMID 26496610]; PIGH (BioGRID) [PMID 33961781]; PIP4P1 (IntAct/BioGRID) [PMID 26496610]; PKHD1 (BioGRID) [PMID 26496610]; PKM (BioGRID) [PMID 27342126]; PLOD1 (BioGRID) [PMID 27342126]; PLOD2 (BioGRID) [PMID 27342126]; PLPP6 (IntAct/BioGRID) [PMID 32296183]; PNPLA6 (IntAct/BioGRID) [PMID 26496610]; POLB (IntAct/BioGRID) [PMID 26496610]; PPIL4 (IntAct/BioGRID) [PMID 26496610]; PRDX3 (BioGRID) [PMID 27342126]; PRKDC (BioGRID) [PMID 27342126]; PRPF8 (BioGRID) [PMID 27342126]; PSMD1 (BioGRID) [PMID 27342126]; PTPN1 (BioGRID) [PMID 27342126, 32877691]; PXMP2 (BioGRID) [PMID 34079125]; PYGB (BioGRID) [PMID 27342126].
MMGT1 interacts with PYGL (BioGRID) [PMID 27342126]; RAB3B (BioGRID) [PMID 34079125]; RAB5C (BioGRID) [PMID 34079125]; RAB5IF (IntAct/BioGRID) [PMID 26496610]; RAB9A (BioGRID) [PMID 34079125]; RAC3 (BioGRID) [PMID 31871319]; RALA (BioGRID) [PMID 27342126]; RALB (BioGRID) [PMID 27342126]; RANBP1 (BioGRID) [PMID 27342126]; RANBP2 (BioGRID) [PMID 27342126, 35271311]; RAP1A (BioGRID) [PMID 27342126]; RAP1B (BioGRID) [PMID 27342126]; RBM10 (IntAct/BioGRID) [PMID 26496610]; RBM17 (IntAct/BioGRID) [PMID 26496610]; RBM5 (IntAct/BioGRID) [PMID 26496610]; RBM6 (IntAct/BioGRID) [PMID 26496610]; RBMX (BioGRID) [PMID 27342126]; RC3H2 (IntAct/BioGRID) [PMID 26496610]; RCBTB2 (BioGRID) [PMID 35271311]; REEP5 (BioGRID) [PMID 34079125]; RET (IntAct/BioGRID) [PMID 35384245]; RHBDD1 (BioGRID) [PMID 31177093]; RHOA (BioGRID) [PMID 31871319]; RHOC (BioGRID) [PMID 31871319]; RHOD (BioGRID) [PMID 31871319].
MMGT1 interacts with RHOG (BioGRID) [PMID 31871319]; RIOK3 (IntAct/BioGRID) [PMID 26496610]; RMDN3 (BioGRID) [PMID 32877691]; RPN1 (BioGRID) [PMID 27342126, 34079125]; RPN2 (BioGRID) [PMID 27342126, 34079125]; RPS11 (IntAct/BioGRID) [PMID 26496610]; RRAS2 (BioGRID) [PMID 27342126]; RTN4 (BioGRID) [PMID 27342126]; RUSF1 (IntAct/BioGRID) [PMID 32296183]; S100A10 (BioGRID) [PMID 27342126]; SAP18 (BioGRID) [PMID 35271311]; SCAF8 (IntAct/BioGRID) [PMID 26496610]; SEC22B (IntAct/BioGRID) [PMID 32296183]; SEC61B (BioGRID) [PMID 32788342, 34079125]; SEC62 (BioGRID) [PMID 34079125]; SEC63 (BioGRID) [PMID 27342126, 33957083]; SF3B1 (IntAct/BioGRID) [PMID 26496610]; SF3B2 (BioGRID) [PMID 27342126]; SFXN1 (BioGRID) [PMID 27342126]; SFXN3 (BioGRID) [PMID 27342126]; SLC25A1 (BioGRID) [PMID 27342126]; SLC25A24 (BioGRID) [PMID 27342126]; SLC25A46 (BioGRID) [PMID 32877691]; SLC35B4 (IntAct/BioGRID) [PMID 32296183]; SLC35E4 (IntAct/BioGRID) [PMID 32296183].
MMGT1 interacts with SLC38A7 (IntAct/BioGRID) [PMID 32296183]; SLC3A2 (BioGRID) [PMID 27342126]; SLC7A14 (IntAct/BioGRID) [PMID 32296183]; SPCS1 (BioGRID) [PMID 27342126]; SSR1 (BioGRID) [PMID 34079125]; ST7 (BioGRID) [PMID 29395067]; STIM1 (BioGRID) [PMID 34079125]; STOM (BioGRID) [PMID 27342126]; STOML2 (IntAct/BioGRID) [PMID 26496610, 27342126]; STX12 (IntAct/BioGRID) [PMID 32296183]; STX1A (IntAct/BioGRID) [PMID 32296183]; STX1B (IntAct/BioGRID) [PMID 32296183]; STX3 (IntAct/BioGRID) [PMID 32296183]; STX6 (IntAct/BioGRID) [PMID 32296183]; STX8 (IntAct/BioGRID) [PMID 32296183]; SUB1 (BioGRID) [PMID 27342126]; SUPT5H (BioGRID) [PMID 27342126]; TAGLN2 (BioGRID) [PMID 27342126]; TAS2R19 (IntAct/BioGRID) [PMID 32296183]; TBC1D14 (IntAct/BioGRID) [PMID 30021884]; TCIRG1 (BioGRID) [PMID 27342126]; TCOF1 (BioGRID) [PMID 27342126]; TCTN2 (IntAct/BioGRID) [PMID 26638075]; TCTN3 (IntAct/BioGRID) [PMID 26638075]; TECR (IntAct/BioGRID) [PMID 32296183].
MMGT1 interacts with TFRC (BioGRID) [PMID 27342126]; TGOLN2 (BioGRID) [PMID 35696571]; THAP12 (IntAct/BioGRID) [PMID 26496610]; THBD (IntAct/BioGRID) [PMID 32296183]; TLN1 (BioGRID) [PMID 27342126]; TM9SF2 (BioGRID) [PMID 22939629]; TMBIM6 (IntAct/BioGRID) [PMID 32296183]; TMED2 (BioGRID) [PMID 27342126]; TMED4 (BioGRID) [PMID 27342126]; TMED8 (IntAct/BioGRID) [PMID 32296183]; TMED9 (BioGRID) [PMID 27342126, 33961781]; TMEM109 (IntAct/BioGRID) [PMID 26496610]; TMEM14A (IntAct/BioGRID) [PMID 32296183]; TMEM14C (IntAct/BioGRID) [PMID 32296183]; TMEM17 (IntAct/BioGRID) [PMID 26638075]; TMEM216 (IntAct/BioGRID) [PMID 26638075]; TMEM229B (IntAct/BioGRID) [PMID 32296183]; TMEM237 (IntAct/BioGRID) [PMID 26638075]; TMEM254 (IntAct/BioGRID) [PMID 32296183]; TMEM33 (BioGRID) [PMID 35271311]; TMEM42 (IntAct/BioGRID) [PMID 32296183]; TMEM43 (IntAct/BioGRID) [PMID 26496610]; TMEM60 (IntAct/BioGRID) [PMID 32296183]; TMEM63A (BioGRID) [PMID 33961781]; TMEM86B (IntAct/BioGRID) [PMID 32296183].
MMGT1 interacts with TMPO (BioGRID) [PMID 27342126, 34079125]; TMPRSS11B (BioGRID) [PMID 34709727]; TMPRSS2 (BioGRID) [PMID 34709727]; TMPRSS4 (BioGRID) [PMID 34709727]; TMT1A (BioGRID) [PMID 34079125]; TNPO1 (BioGRID) [PMID 27342126]; TPI1 (BioGRID) [PMID 27342126]; TPR (BioGRID) [PMID 35271311]; TRAF3IP2 (IntAct/BioGRID) [PMID 26496610]; TRIM67 (BioGRID) [PMID 36215168]; TRIR (IntAct/BioGRID) [PMID 26496610]; TTC31 (IntAct/BioGRID) [PMID 26496610]; TTC9C (IntAct/BioGRID) [PMID 26496610]; TUBA1C (BioGRID) [PMID 27342126]; TUBA4A (BioGRID) [PMID 27342126]; TUBB (BioGRID) [PMID 27342126]; TUBB2B (BioGRID) [PMID 27342126]; TUBB4B (BioGRID) [PMID 27342126]; UBQLN2 (IntAct/BioGRID) [PMID 22119785]; UQCRC1 (IntAct/BioGRID) [PMID 26496610, 27342126]; UQCRC2 (BioGRID) [PMID 27342126]; UQCRFS1 (BioGRID) [PMID 27342126]; VAPA (IntAct/BioGRID) [PMID 26496610]; VDAC1 (IntAct/BioGRID) [PMID 26496610, 27342126]; VDAC2 (IntAct/BioGRID) [PMID 26496610].
MMGT1 interacts with VPS4A (BioGRID) [PMID 27342126]; VRK2 (IntAct/BioGRID) [PMID 32296183]; XPO5 (BioGRID) [PMID 27342126]; YIF1A (IntAct/BioGRID) [PMID 32296183]; ZMAT3 (IntAct/BioGRID) [PMID 26496610]; ZRANB1 (BioGRID) [PMID 35944360].
MMGT1 is in a complex with EMC1 (IntAct) [PMID 14681455, 29242231, 32439656, 32459176]; EMC10 (IntAct) [PMID 14681455, 29242231, 32439656, 32459176]; EMC2 (IntAct) [PMID 14681455, 29242231, 32439656, 32459176]; EMC3 (IntAct) [PMID 14681455, 29242231, 32439656, 32459176]; EMC4 (IntAct) [PMID 14681455, 29242231, 32439656, 32459176]; EMC6 (IntAct) [PMID 14681455, 29242231, 32439656, 32459176]; EMC7 (IntAct) [PMID 14681455, 29242231, 32439656, 32459176]; EMC8 (IntAct) [PMID 14681455, 29242231, 32439656, 32459176]; EMC9 (IntAct) [PMID 14681455, 29242231, 32439656, 32459176].